Organism: Homo sapiens
Source: Enrichr library GTEx Tissues V8 2023
Set type: genes expressed above or below average in a tissue or tissue sample
Resource: https://gtexportal.org/home/

Up-regulated or higher (37):
- SH2D6 (SH2 domain containing 6)
- NKX2-3 (NK2 homeobox 3)
- ADAMDEC1 (ADAM like decysin 1)
- URAD (ureidoimidazoline (2-oxo-4-hydroxy-4-carboxy-5-) decarboxylase)
- FOXF1 (forkhead box F1)
- JCHAIN (joining chain of multimeric IgA and IgM)
- NOX1 (NADPH oxidase 1)
- NTSR1 (neurotensin receptor 1)
- CDX2 (caudal type homeobox 2)
- GALR2 (galanin receptor 2)
- GREM2 (gremlin 2, DAN family BMP antagonist)
- VIP (vasoactive intestinal peptide)
- NKX3-2 (NK3 homeobox 2)
- HOXA6 (homeobox A6)
- NPY4R (neuropeptide Y receptor Y4)
- HAND1 (heart and neural crest derivatives expressed 1)
- NXPE1 (neurexophilin and PC-esterase domain family member 1)
- ETHE1 (ETHE1 persulfide dioxygenase)
- HTR3E (5-hydroxytryptamine receptor 3E)
- HAND2 (heart and neural crest derivatives expressed 2)
- ZACN (zinc activated ion channel)
- CCL11 (C-C motif chemokine ligand 11)
- HOXB5 (homeobox B5)
- TSPAN11 (tetraspanin 11)
- PTGDR2 (prostaglandin D2 receptor 2)
- TRPM5 (transient receptor potential cation channel subfamily M member 5)
- PHOX2B (paired like homeobox 2B)
- LGALS4 (galectin 4)
- GLP2R (glucagon like peptide 2 receptor)
- ACTG2 (actin gamma 2, smooth muscle)
- MAB21L2 (mab-21 like 2)
- CDX1 (caudal type homeobox 1)
- PDE9A (phosphodiesterase 9A)
- HOXB9 (homeobox B9)
- RXFP4 (relaxin family peptide/INSL5 receptor 4)
- DPT (dermatopontin)
- UGT1A8 (UDP glucuronosyltransferase family 1 member A8)

Gene list: Colon - Transverse Male 60-69
